autosomal dominant thrombophilia due to protein C deficiency
Rattus norvegicus, Alliance of Genome Resources disease annotations

A thrombophilia characterized by reduced serum levels or impaired activity of PROC and in some patients recurrent venous thrombosis that has material basis in heterozygous mutation in the PROC gene on chromosome 2q14.3.

Identifier: DOID:0111909
Synonyms: hereditary thrombophilia due to protein C deficiency, autosomal dominant; PROC Deficiency, Autosomal Dominant; protein C deficiency, autosomal dominant; THPH3
Parent terms: is a Congenital Thrombotic Disease, due to Protein C Deficiency
Evidence codes: IEA electronic annotation

Associated genes (1):
- Proc (protein C, inactivator of coagulation factors Va and VIIIa): implicated via orthology, IEA based on PROC (Hsa)
